# PMC6123794-42003 2018 107 MOESM6 ESM.xlsx-Supplementary Data 4-Supplementary Data 4 Selected EGFR Pathway Proteins Their Surrogate Peptides And The Optimized Transitions And Collision Energies EGFR

Organism: Homo sapiens
Source: Enrichr library Rummagene kinases
Set type: gene sets mined from supplementary tables of open-access papers
Resource: https://rummagene.com/

Genes (32):
ERRFI1 AKT1 RASA1 NRAS PTPN11 PDPK1 SOS1 ADAM17 MAPK3 SOS2 MAP2K1 GAB1 SPRED1 SHOC2 SPRY4 RAF1 CBL SHC1 DUSP6 GRB2 MAPK1 DUSP4 HRAS ARAF PIK3R2
PTPRE MAP2K2 PEBP1 EGFR KRAS PDPK2P PIK3R1

Study: PMC6123794
